catalase activity (GO:0004096)
Mus musculus, miEAA, GO Annotations indirect mature

microRNAs (3):
- mmu-let-7b-5p
- mmu-miR-122-5p
- mmu-miR-190a-5p
